# RPTOR

Organism: Homo sapiens
Source: Enrichr library BioPlex 2017
Set type: proteins that physically interact with the named protein or belong to its complex
Resource: http://bioplex.hms.harvard.edu/

Genes (19):
- TPP1 (tripeptidyl peptidase 1)
- INTU (inturned planar cell polarity protein)
- IL13RA2 (interleukin 13 receptor subunit alpha 2)
- CCDC6 (coiled-coil domain containing 6)
- IQCF1 (IQ motif containing F1)
- NT5E (5'-nucleotidase ecto)
- RRAGA (Ras related GTP binding A)
- TXNDC15 (thioredoxin domain containing 15)
- BAG3 (BAG cochaperone 3)
- PMEL (premelanosome protein)
- BRAF (B-Raf proto-oncogene, serine/threonine kinase)
- PDCD1 (programmed cell death 1)
- CCT7 (chaperonin containing TCP1 subunit 7)
- TRIB2 (tribbles pseudokinase 2)
- FAF2 (Fas associated factor family member 2)
- CT55 (cancer/testis antigen 55)
- NTRK3 (neurotrophic receptor tyrosine kinase 3)
- DKKL1 (dickkopf like acrosomal protein 1)
- CD79B (CD79b molecule)
